# cytidylyltransferase activity

Organism: Homo sapiens
Source: Harmonizome dataset GO Molecular Function Annotations 2023
Set type: molecular function
Association: gene-molecular function associations from curated gene annotations
Measurement: association by literature curation

Catalysis of the transfer of a cytidylyl group to an acceptor. (Gene Ontology, GO_0070567)

Genes (10):
- TAMM41 (TAM41 mitochondrial translocator assembly and maintenance homolog)
- CMAS (cytidine monophosphate N-acetylneuraminic acid synthetase)
- NANS (N-acetylneuraminate synthase)
- CDS2 (CDP-diacylglycerol synthase 2)
- TRNT1 (tRNA nucleotidyl transferase 1)
- PCYT2 (phosphate cytidylyltransferase 2, ethanolamine)
- PCYT1B (phosphate cytidylyltransferase 1B, choline)
- CDS1 (CDP-diacylglycerol synthase 1)
- CRPPA (CDP-L-ribitol pyrophosphorylase A)
- PCYT1A (phosphate cytidylyltransferase 1A, choline)

Link: http://amigo.geneontology.org/amigo/term/GO:0070567
